Organism: Homo sapiens
Source: Enrichr library BioPlex 2017
Set type: proteins that physically interact with the named protein or belong to its complex
Resource: http://bioplex.hms.harvard.edu/

Genes (20):
- ARF6 (ARF GTPase 6)
- CD244 (CD244 molecule)
- CD7 (CD7 molecule)
- CD83 (CD83 molecule)
- FZD10 (frizzled class receptor 10)
- HAVCR2 (hepatitis A virus cellular receptor 2)
- IL1R2 (interleukin 1 receptor type 2)
- IL20RB (interleukin 20 receptor subunit beta)
- LAMP3 (lysosome associated membrane protein 3)
- MRAP2 (melanocortin 2 receptor accessory protein 2)
- MTUS2 (microtubule associated scaffold protein 2)
- MUC1 (mucin 1, cell surface associated)
- NCR3LG1 (natural killer cell cytotoxicity receptor 3 ligand 1)
- NTRK3 (neurotrophic receptor tyrosine kinase 3)
- PTGER3 (prostaglandin E receptor 3)
- RNF43 (ring finger protein 43)
- TGFBR2 (transforming growth factor beta receptor 2)
- TMEM200A (transmembrane protein 200A)
- TMEM52B (transmembrane protein 52B)
- TMEM9B (TMEM9 domain family member B)

Gene list: MYADM
